Relations of Homo sapiens IFT22 in curated interaction databases, through Pathway Commons

IFT22 interacts with ACAD11 (BioGRID) [PMID 33961781]; ARL13B (IntAct/BioGRID) [PMID 26186194, 28514442, 33961781]; BICD1 (BioGRID) [PMID 28718761]; BICD2 (BioGRID) [PMID 28718761]; CEP128 (IntAct/BioGRID) [PMID 26638075]; CLUAP1 (BioGRID) [PMID 29615496, 33961781]; CT45A5 (BioGRID) [PMID 33961781]; DACT3 (BioGRID) [PMID 33961781]; DUSP3 (BioGRID) [PMID 33961781]; EGLN3 (BioGRID) [PMID 26972000]; EIF4G1 (BioGRID) [PMID 33961781]; HOOK1 (BioGRID) [PMID 28718761]; HPSE2 (BioGRID) [PMID 33961781]; IFT172 (IntAct/BioGRID) [PMID 27173435, 33961781]; IFT20 (IntAct/BioGRID) [PMID 27173435, 33961781]; IFT25 (IntAct/BioGRID) [PMID 27173435, 33961781, 35271311]; IFT27 (IntAct/BioGRID) [PMID 27173435, 33961781]; IFT46 (IntAct/BioGRID) [PMID 27173435, 33961781]; IFT52 (IntAct/BioGRID) [PMID 27173435, 33961781]; IFT56 (IntAct/BioGRID) [PMID 27173435, 33961781]; IFT57 (IntAct/BioGRID) [PMID 26186194, 27173435, 28514442, 33961781]; IFT70A (IntAct/BioGRID) [PMID 27173435, 28514442, 33961781]; IFT70B (IntAct/BioGRID) [PMID 27173435, 28514442, 33961781]; IFT74 (IntAct/BioGRID) [PMID 27173435, 28514442, 33961781]; IFT80 (IntAct/BioGRID) [PMID 27173435, 33961781].
IFT22 interacts with IFT81 (IntAct/BioGRID) [PMID 27173435, 33961781]; IFT88 (IntAct/BioGRID) [PMID 27173435, 33961781]; JPH4 (IntAct/BioGRID) [PMID 28514442, 33961781]; KATNIP (IntAct) [PMID 26714646]; LCA5 (IntAct/BioGRID) [PMID 26638075]; MAGEB2 (IntAct) [PMID 17353931]; ODAD3 (IntAct/BioGRID) [PMID 26186194, 28514442, 33961781]; PARD6B (IntAct/BioGRID) [PMID 26496610]; PCM1 (IntAct/BioGRID) [PMID 26638075]; QKI (BioGRID) [PMID 33961781]; RAP1A (BioGRID) [PMID 33961781]; RAP1GDS1 (BioGRID) [PMID 33961781]; RBM33 (BioGRID) [PMID 22939629]; RECQL4 (BioGRID) [PMID 29229926]; RET (BioGRID) [PMID 26638075]; RHOA (BioGRID) [PMID 33961781]; SF3B6 (IntAct/BioGRID) [PMID 27173435]; SMC2 (BioGRID) [PMID 33961781]; SMC4 (BioGRID) [PMID 33961781]; SPMIP9 (BioGRID) [PMID 33961781]; TFPI2 (BioGRID) [PMID 33961781]; TRAF3IP1 (BioGRID) [PMID 33961781]; TRAT1 (BioGRID) [PMID 33961781]; UACA (BioGRID) [PMID 33961781]; UBXN10 (BioGRID) [PMID 26389662].
IFT22 interacts with ZC2HC1C (BioGRID) [PMID 33961781].
IFT22 is in a complex with CLUAP1 (IntAct) [PMID 14681455, 22118932, 23945166, 26498262, 26980730, 29272450]; IFT172 (IntAct/CORUM) [PMID 14681455, 22118932, 23945166, 26498262, 26980730, 29272450]; IFT20 (IntAct/CORUM) [PMID 14681455, 22118932, 23945166, 26498262, 26980730, 29272450]; IFT25 (IntAct/CORUM) [PMID 14681455, 22118932, 23945166, 26498262, 26980730, 29272450]; IFT27 (IntAct/CORUM) [PMID 14681455, 22118932, 23945166, 26498262, 26980730, 29272450]; IFT46 (IntAct/CORUM) [PMID 14681455, 22118932, 23945166, 26498262, 26980730, 29272450]; IFT52 (IntAct/CORUM) [PMID 14681455, 22118932, 23945166, 26498262, 26980730, 29272450]; IFT56 (IntAct/CORUM) [PMID 14681455, 22118932, 23945166, 26498262, 26980730, 29272450]; IFT57 (IntAct/CORUM) [PMID 14681455, 22118932, 23945166, 26498262, 26980730, 29272450]; IFT70B (IntAct/CORUM) [PMID 14681455, 22118932, 23945166, 26498262, 26980730, 29272450]; IFT74 (IntAct/CORUM) [PMID 14681455, 22118932, 23945166, 26498262, 26980730, 29272450]; IFT80 (IntAct/CORUM) [PMID 14681455, 22118932, 23945166, 26498262, 26980730, 29272450]; IFT81 (IntAct/CORUM) [PMID 14681455, 22118932, 23945166, 26498262, 26980730, 29272450]; IFT88 (IntAct/CORUM) [PMID 14681455, 22118932, 23945166, 26498262, 26980730, 29272450]; TRAF3IP1 (IntAct/CORUM) [PMID 14681455, 22118932, 23945166, 26498262, 26980730, 29272450].